Organism: Rattus norvegicus
Source: Reactome, Enrichment Map gene sets
Note: members projected from human orthologs

Genes (1):
Mterf1

Pathway: Mitochondrial transcription termination
Identifier: 10184527
